Mesenchymal cell, Peripheral blood
Mus musculus, CellMarker 2.0

Cell Ontology: CL:0008019
Papers: Two distinct stem cell lineages in murine bone marrow. Stem cells (Dayton, Ohio) 2007 (PMID 17218403)
Tissue: Peripheral blood
Condition: normal

Marker genes (1):
- Pdgfrb (platelet derived growth factor receptor, beta polypeptide): reported as CD140b; experiment (PMID 17218403)
